Organism: Homo sapiens
Source: ChEA3 tissue library, pancreas
Content: genes co-expressed with the factor in samples of this tissue

Co-expressed genes (300):
GIPR, VWA5B2, NEURL1, SLC29A4, FTCD, RASA4, CELF3, HPN, RAB26, KCNH6, ARVCF, FGF17, NEUROD1, PAX4, RAP1GAP2, RIMBP2, STX1A, C1QL1, RP11-40A7.2, INSM1, ZSCAN18, MNX1, KNDC1, MAST1, FEV,
PPFIA3, CDKN1C, CALY, NPHS1, MATCAP1, EPOR, BTBD17, SPTBN4, MEIS3, GPR142, HES6, AMPD2, RASA4B, ABCC8, WHRN, PPP2R3B, APLP1, KIF12, CAMK2N1, PTP4A3, RGS11, TMEM190, ATP2A3, CHGA, TMEM63C,
DDC, NKX2-2, SEZ6L, CNIH2, NPW, FOXA2, WSB1, CES4A, CCDC162P, PLD3, GSTM3P1, RASA4CP, RNF224, PCSK1N, LRRC24, NPM2, TMEM74B, SRRM3, SSBP4, SEZ6L2, CAMK2B, ARX, CBFA2T2, TMEM8B, ADGRA1,
SLC26A11, JUNB, HCN3, SLC25A27, PROC, RGL3, CELSR3, P4HTM, RP11-404K5.2, MFAP4, FOXP4, TLE5, GCGR, TP53I13, PTPRN2, CRELD1, ANKRD65, KCNJ11, CRTC1, ARSA, FAM222A, TTLL6, BAIAP3, SYT7, LCN12,
RUNDC3A, KCNK16, CACNA2D1, ERICH3, TMPRSS6, ZNF775, DISP3, PNMA3, C14orf132, SAMD11, NPDC1, SLC34A3, AGT, GRIPAP1, KCNH8, PSD, TLE2, MCF2L, MAPRE3, GFRA3, TOLLIP, NRSN2, GRIK5, CFC1, ZKSCAN1,
RPH3AL, LY6H, AQP10, CIROZ, WFS1, RASD1, CYP27A1, NLRP1, CR392000.1, SHC2, CACFD1, SYT5, MAP1LC3A, CPNE9, VSTM2L, TPH1, PRRT3, DIPK1B, KCNH2, GNAO1, FFAR1, LARP7P4, ISL1, BTG2, SYNE4,
TAMALIN, SMARCD3, NACAD, DDX17, IFFO1, ZNF580, ST6GALNAC5, RAB11B, CDHR3, SLC43A2, RP11-476I15.6, RNASEK, ACADVL, B3GNT8, GLYATL3, PLPPR2, CDH22, PDX1, TSPOAP1, RALGPS1, MICAL1, GSE1, CLDN3, PBXIP1, TMEM37,
ARHGEF10L, NAPA, SSR4, IP6K2, CACNA1H, AP3B2, PAX6, PPP1R1A, DPH1, HECTD4, SCRT1, KCNK17, CHST8, PELI3, RAP1GAP, NAXD, C2CD4B, FAR2P4, DUSP8, ADAMTSL2, ID1, KCTD12, NARF, CXXC5, MAPK13,
IQSEC1, PI4KA, HIP1R, KLF2P3, CCS, PLAGL1, NYAP1, DPP7, CARTPT, MAN2A2, DLG4, NR4A1, SLC25A34, F7, NPC1L1, MPPED1, TTLL10, RAB24, TMEM176A, CST3, HDAC6, PRSS46P, SDR39U1, SLC35E2B, TPGS1,
CPLX1, FBRSL1, GLT8D2, ZFTA, OLFM2, BCAT2, PEMT, ABCA5, LMX1A, KLF2P2, SLC25A29, PHKA2, FBXL15, CDK5R2, WNT4, LRP5L, GADD45G, CLSTN3, BRSK2, ARF5, NECAB2, PHLDB3, MYT1, TMEM145, GDAP1L1,
DDRGK1, MAN1C1, CD99, C21orf58, GRM4, CRMP1, B3GAT3, GCK, QPCT, VEGFA, SLC8A2, CDK9, ZNF513, TMEM198, PTCHD3P3, CAMSAP3, REEP2, RBP4, SCAND1, ASCL1, RTL8C, RHBDD2, SMIM18, MAPK8IP2, TMEM175,
CARMIL3, PPP1R3E, PTPRN, COMTD1, SLC22A17, ROGDI, FAR2P3, RAB15, LARGE2, FAM219B, GPR173, FAM174B, RP11-545G3.2, SCN1B, ADORA2A, EGFL7, RSRP1, KIF19, RPRM, TMEM59L, DCAF8, FAM131C, HS3ST4, PHF1, C19orf81

Transcription factor: MLXIPL (MLX interacting protein like)
